GO term: regulation of bile acid biosynthetic process
Species: Rattus norvegicus
Database: Gene Ontology annotations
Description: Any process that modulates the frequency, rate or extent of the chemical reactions and pathways resulting in the formation of bile acids.
Identifier: GO:0070857
Synonyms: regulation of bile acid anabolism; regulation of bile acid biosynthesis; regulation of bile acid formation; regulation of bile acid synthesis
Parent terms: is a regulation of ketone metabolic process; is a regulation of steroid biosynthetic process; is a regulation of small molecule metabolic process
Regulates: regulates bile acid biosynthetic process
Child terms with annotated genes: negative regulation of bile acid biosynthetic process (4); positive regulation of bile acid biosynthetic process (3)
Aspect: biological process
Evidence codes: IBA biological aspect of ancestor; IDA direct assay; IEA electronic annotation; ISO sequence orthology; ISS sequence or structural similarity

Genes annotated directly (4):
- Ces1d (carboxylesterase 1D): involved in, ISO
- Cyp7a1 (cytochrome P450 family 7 subfamily A member 1): involved in, IDA PMID:1694852; IEA; ISO
- Fgfr4 (fibroblast growth factor receptor 4): involved in, ISS; IBA; ISO
- Sirt1 (sirtuin 1): involved in, ISO

Further genes annotated to more specific terms (7):
- Fgf19 (fibroblast growth factor 19)
- Malrd1 (MAM and LDL receptor class A domain containing 1)
- Mir33 (microRNA 33)
- Nr1d1 (nuclear receptor subfamily 1, group D, member 1)
- Prox1 (prospero homeobox 1)
- Star (steroidogenic acute regulatory protein)
- Stard4 (StAR-related lipid transfer domain containing 4)
